Organism: Homo sapiens
Source: Enrichr library Rare Diseases AutoRIF Gene Lists
Set type: genes associated with a disease
Resource: https://amp.pharm.mssm.edu/geneshot/

Genes (144):
- CD34 (CD34 molecule)
- TRPM7 (transient receptor potential cation channel subfamily M member 7)
- CRKL (CRK like proto-oncogene, adaptor protein)
- NBEAL2 (neurobeachin like 2)
- ABO (ABO, alpha 1-3-N-acetylgalactosaminyltransferase and alpha 1-3-galactosyltransferase)
- CD69 (CD69 molecule)
- CD55 (CD55 molecule (Cromer blood group))
- CBL (Cbl proto-oncogene)
- ACTR3 (actin related protein 3)
- SUV39H1 (SUV39H1 histone lysine methyltransferase)
- WIPF1 (WAS/WASL interacting protein family member 1)
- ITGA2 (integrin subunit alpha 2)
- THPO (thrombopoietin)
- VEGFA (vascular endothelial growth factor A)
- PKD2 (polycystin 2, transient receptor potential cation channel)
- CXCL13 (C-X-C motif chemokine ligand 13)
- XG (Xg glycoprotein (Xg blood group))
- CD83 (CD83 molecule)
- BCR (BCR activator of RhoGEF and GTPase)
- SYK (spleen associated tyrosine kinase)
- CA2 (carbonic anhydrase 2)
- CIC (capicua transcriptional repressor)
- VWF (von Willebrand factor)
- TRIP10 (thyroid hormone receptor interactor 10)
- CD14 (CD14 molecule)
- GP1BB (glycoprotein Ib platelet subunit beta)
- CTTN (cortactin)
- LRBA (LPS responsive beige-like anchor protein)
- ADAMTS13 (ADAM metallopeptidase with thrombospondin type 1 motif 13)
- ANKRD26 (ankyrin repeat domain 26)
- LCK (LCK proto-oncogene, Src family tyrosine kinase)
- CDC42 (cell division cycle 42)
- CD1A (CD1a molecule)
- CD27 (CD27 molecule)
- HDAC8 (histone deacetylase 8)
- CD2 (CD2 molecule)
- ITGB3 (integrin subunit beta 3)
- PKHD1 (PKHD1 ciliary IPT domain containing fibrocystin/polyductin)
- ADA (adenosine deaminase)
- IL13 (interleukin 13)
- SYP (synaptophysin)
- KRAS (KRas proto-oncogene, GTPase)
- PIGA (phosphatidylinositol glycan anchor biosynthesis class A)
- RAD21 (RAD21 cohesin complex component)
- FOXP3 (forkhead box P3)
- LUM (lumican)
- IL10 (interleukin 10)
- GPI (glucose-6-phosphate isomerase)
- MYH9 (myosin heavy chain 9)
- GAN (gigaxonin)
- HOXA11 (homeobox A11)
- RHO (rhodopsin)
- TFE3 (transcription factor binding to IGHM enhancer 3)
- FLNA (filamin A)
- GATA1 (GATA binding protein 1)
- ALAS2 (5'-aminolevulinate synthase 2)
- GP1BA (glycoprotein Ib platelet subunit alpha)
- MSC (musculin)
- CCN2 (cellular communication network factor 2)
- RIOX2 (ribosomal oxygenase 2)
- CD19 (CD19 molecule)
- ZFPM1 (zinc finger protein, FOG family member 1)
- NIPBL (NIPBL cohesin loading factor)
- CD59 (CD59 molecule (CD59 blood group))
- CD86 (CD86 molecule)
- ELANE (elastase, neutrophil expressed)
- RAD51 (RAD51 recombinase)
- SMC1A (structural maintenance of chromosomes 1A)
- CTNS (cystinosin, lysosomal cystine transporter)
- CD1D (CD1d molecule)
- TRPM6 (transient receptor potential cation channel subfamily M member 6)
- MPL (MPL proto-oncogene, thrombopoietin receptor)
- SMC3 (structural maintenance of chromosomes 3)
- TUBB1 (tubulin beta 1 class VI)
- PSTPIP1 (proline-serine-threonine phosphatase interacting protein 1)
- EGFR (epidermal growth factor receptor)
- MYB (MYB proto-oncogene, transcription factor)
- SP1 (Sp1 transcription factor)
- UROS (uroporphyrinogen III synthase)
- OCRL (OCRL inositol polyphosphate-5-phosphatase)
- CD80 (CD80 molecule)
- CIB1 (calcium and integrin binding 1)
- CYBB (cytochrome b-245 beta chain)
- TRIO (trio Rho guanine nucleotide exchange factor)
- IFNG (interferon gamma)
- INS (insulin)
- MAG (myelin associated glycoprotein)
- WASL (WASP like actin nucleation promoting factor)
- MAGT1 (magnesium transporter 1)
- ICAM1 (intercellular adhesion molecule 1)
- CYCS (cytochrome c, somatic)
- TNF (tumor necrosis factor)
- BCAM (basal cell adhesion molecule (Lutheran blood group))
- CD40 (CD40 molecule)
- ABCG5 (ATP binding cassette subfamily G member 5)
- PTPRC (protein tyrosine phosphatase receptor type C)
- BTK (Bruton tyrosine kinase)
- SEC23B (SEC23 homolog B, COPII component)
- AGT (angiotensinogen)
- TPO (thyroid peroxidase)
- CD4 (CD4 molecule)
- CX3CL1 (C-X3-C motif chemokine ligand 1)
- AMN (amnion associated transmembrane protein)
- CRP (C-reactive protein)
- THBS1 (thrombospondin 1)
- MIP (major intrinsic protein of lens fiber)
- EP400 (E1A binding protein p400)
- RNASEH1 (ribonuclease H1)
- FYN (FYN proto-oncogene, Src family tyrosine kinase)
- CXCL12 (C-X-C motif chemokine ligand 12)
- APC (APC regulator of Wnt signaling pathway)
- CCL3 (C-C motif chemokine ligand 3)
- AGGF1 (angiogenic factor with G-patch and FHA domains 1)
- GRB2 (growth factor receptor bound protein 2)
- NCKIPSD (NCK interacting protein with SH3 domain)
- VASP (vasodilator stimulated phosphoprotein)
- BAX (BCL2 associated X, apoptosis regulator)
- HPRT1 (hypoxanthine phosphoribosyltransferase 1)
- PTPN11 (protein tyrosine phosphatase non-receptor type 11)
- FANCB (FA complementation group B)
- ABCG8 (ATP binding cassette subfamily G member 8)
- HOXA10 (homeobox A10)
- RUNX1 (RUNX family transcription factor 1)
- PI3 (peptidase inhibitor 3)
- GP9 (glycoprotein IX platelet)
- TBX21 (T-box transcription factor 21)
- HP (haptoglobin)
- DKC1 (dyskerin pseudouridine synthase 1)
- EGF (epidermal growth factor)
- NRAS (NRAS proto-oncogene, GTPase)
- CD5 (CD5 molecule)
- CD46 (CD46 molecule)
- XIAP (X-linked inhibitor of apoptosis)
- CD40LG (CD40 ligand)
- G6PD (glucose-6-phosphate dehydrogenase)
- SCT (secretin)
- SRC (SRC proto-oncogene, non-receptor tyrosine kinase)
- TNC (tenascin C)
- ACTR2 (actin related protein 2)
- PIP (prolactin induced protein)
- EPO (erythropoietin)
- FHL1 (four and a half LIM domains 1)
- FAS (Fas cell surface death receptor)
- GATA2 (GATA binding protein 2)

Gene list: Thrombocytopenia x-linked
